Organism: Homo sapiens
Source: Enrichr library CCLE Proteomics 2020
Set type: proteins with high abundance in a cell line or tissue by mass spectrometry
Resource: https://portals.broadinstitute.org/ccle

Genes (524):
PDIA4, DBNDD1, BMAL2, ZNRD2, RINT1, ARHGEF16, COPZ1, RAB8B, REXO2, BOLA2, EPS8L1, SH3BP5, YRDC, LMF2, P4HB, PRKAA1, ENOSF1, CDS1, TRPM4, MKNK1, EDEM2, FDPS, DOP1B, MYZAP, S100P,
HERC1, NAXD, TMUB2, GPAA1, TMED9, SEC24D, DHX34, CERS2, ERN2, GYS1, FAHD2A, CD99L2, SCYL1, GGCX, B3GNT9, PRKAG1, PXYLP1, TP53I11, PAK4, ALDH3B1, SSNA1, TRAF2, MYO3B, ZMPSTE24, COPB2,
PRRC1, VSTM2L, COPE, PYCR1, MTRR, TMEM263, ALG5, GLTP, CSNK1E, NUDT9, MYD88, PSMD10, TPT1, GAN, FURIN, GAB1, TMED3, VPS33B, IFT25, APEX2, SCP2, BCAP31, CERS6, NSDHL, SLFN14,
FNDC3A, FGB, VMA22, SDF2L1, TCEAL9, TBC1D8B, BUD23, MAEL, AAAS, ST6GAL1, SLC35D1, EML2, ADCK1, TMEM65, TBC1D30, PSCA, GDPD3, RAB15, GSKIP, POLG, RFK, RHOB, PLA2G12A, RER1, BNIP1,
MAGED1, SYT7, PRDX4, FAM110A, LRG1, SRP54, TXNDC12, DGAT1, DDRGK1, DERL1, ALG9, COL6A5, COLEC10, DSTN, CAPN13, LARP4, DHX33, SLC2A10, RNF223, STX16, ZNHIT1, UBL4A, DNTT, MID1IP1, RARA,
BASP1, BLTP2, TEX11, SULT2A1, GIMAP2, PCNX3, ST3GAL4, COG7, ALDOB, VMA12, TTC17, GSTM3, COX18, ISL2, PAFAH2, JTB, ITPR1, SLC50A1, PRPS1, KLF10, SCEL, EIF5B, SLC7A5, EMC7, PDE4DIP,
PAQR3, PXDN, JMJD8, METTL1, ZDHHC23, USP8, TDRKH, NBAS, TMEM126A, PTS, SNX27, COA1, ANKS1A, SGPP1, TRAF4, USO1, METRNL, CCDC32, GOLGA8O, ATP6AP2, HPCAL1, PIGA, MMUT, FBP2, CACNA1A,
SEC16A, RBMY1B, AUP1, CNNM4, MIGA1, SYNGR2, CNPY2, BCL3, SLC25A20, PON3, RHBDD2, PTPRH, SRP68, TM2D3, TMEM208, TRIM31, GNPNAT1, GIPC2, SLC35B4, ODR4, CFD, PYGM, SLX9, CDC6, RBM28,
GSTK1, RBBP9, MYO6, MGAT4A, PRR14, PER2, RIPK4, MAGEA1, PKMYT1, GALK2, DOLPP1, TSPAN14, PPP1R9B, PIGT, ECE2, POR, NANS, COG1, NUB1, FAM91A1, TRAPPC4, NPAS2, SLC33A2, STARD10, SLC34A2,
SMG8, ASPSCR1, IGSF9, CTSL, MYDGF, SLC37A4, ATP2A3, ERG28, SELENOM, TRIL, TEFM, CYB561, ASB3, CNNM1, ALG6, TMEM120A, SGSM3, EMC3, ACOX3, TVP23C, TRABD, GOLM1, EEIG2, UBAC2, CDK10,
DIP2B, SURF4, TBL2, COPA, TMEM101, FABP6, HPCA, STEAP4, USP36, PACS1, CMPK1, SLC9A1, TMUB1, SPTY2D1, APH1B, TYW2, SYVN1, LRRC59, SRPRA, ST3GAL2, GJB2, RASIP1, ADIPOR1, XPNPEP3, ELMOD2,
MYO18A, GCN1, IGFBP2, ABCB6, AREL1, SC5D, FASN, SOX15, DPM1, MUS81, PDXDC1, NOCT, TSKU, TSLIG3A, SIDT2, SEC62, SDCBP2, PRR15L, TMEM62, SRD5A3, LIG3, UNC93B1, PTGR2, FER1L6, PXMP4,
TMEM33, LPGAT1, RAB3C, MAF1, CLCC1, PTP4A1, MMGT1, ACLY, CASP9, HACL2, DHX15, CST6, CISD2, KLHDC10, C2CD2, RDX, UBR1, SETD7, ZW10, RAB8A, TTC39A, MESD, ATG4C, SLC39A11, EFNA1,
INF2, TMED10, DNASE1L1, TARBP2, GJC1, MIA2, SEC24A, MASP1, SELENOS, ABCG2, ADCY5, PON1, GOLT1B, TMEM141, SFRP4, ANO2, ARFGAP1, GOLGA5, SERF2, REEP6, NDC1, GPR180, RSAD1, QTGAL, G6PD,
TMEM214, MAGEA3, TMC6, EFCAB14, RAB3D, ABHD14A, FAM174B, PPCS, ARNT, BCAT2, DHX29, EIF2B4, COG5, ZNF142, PALM3, GCNT3, COMT, GALNT6, CD14, RFTN1, MYH3, GNPDA2, SELENOO, ARMCX3, SYS1,
DPAGT1, ARL1, RBM48, GSTT1, NUFIP1, CPE, METTL2A, PDSS2, FYB1, IDI1, TMEM147, GFPT1, ANAPC11, CAB39, ST3GAL1, BCDIN3D, PIGO, KDELR3, FGG, ERGIC1, N4BP3, NADK2, ALG3, SLC25A3, FKBP11,
BZW2, KIF13B, GOLGA2, SMOC1, CHMP2A, CTAGE15, OAF, PAAF1, MGST2, OMA1, BZW1, ZC3H3, MUC5AC, HM13, UBE4A, MXRA5, NCCRP1, LTN1, PPCDC, TPCN1, TMEM205, THSD7A, PRKAG2, DISP2, EEIG1,
TLL1, CANT1, PTGES, RHBDD3, MAGEA2, ALG13, GRAMD1B, TXNDC11, ANKRD52, TTC39C, RUSF1, PIK3R6, FAM110C, ALG8, LTA4H, SYTL2, DHCR24, JAK1, PEX1, NIN, SRPRB, CDYL2, AP3S2, PCMTD2, MB,
MID2, FGA, AKAP9, CDH5, DPM3, FPGT, PRKAB1, WDR44, RABAC1, FASTKD5, S100A11, MAFK, PRKAB2, AP1S1, TRIAP1, PHKA1, FABP3, APOC1, RRBP1, PIGK, LYPD3, VPS13D, L1TD1, HTRA3, HGD,
SLC6A14, YIPF3, OCRL, TMEM163, FAM3A, CTAG2, RCN3, ERP29, NPNT, DUS1L, PREB, HOXC11, CDK9, ELAPOR1, YIPF6, HS6ST2, BCAS1, COG2, GPR107, TNKS2, SRP72, ARFGAP3, TFPI, MYBPH, SETD3,
METTL9, CXXC5, EIF1AY, FKBP2, YIPF4, BPIFB1, ODC1, ACADM, SURF1, SLC45A4, TARS3, PTDSS2, SLC7A6, PDE4D, MSMO1, SULT2B1, S100A13, EMC6, ST7, MORC4, SLC30A6, PIAS3, MYO5C, TMEM167B

Gene list: NCIH2126 LUNG TenPx17
